Relations of Homo sapiens COL26A1 in curated interaction databases, through Pathway Commons

COL26A1 interacts with AMBN (IntAct) [PMID 32814053]; ANXA8 (IntAct) [PMID 32814053]; APP (IntAct) [PMID 32814053]; BAHD1 (IntAct) [PMID 32814053]; BECN1 (IntAct) [PMID 32814053]; CRBN (IntAct) [PMID 32814053]; DPP9 (IntAct) [PMID 32814053]; DSN1 (IntAct) [PMID 32814053]; EMID1 (HPRD) [PMID 12221002]; FAR1 (IntAct) [PMID 32814053]; FHL5 (IntAct) [PMID 32814053]; GABPB1 (IntAct) [PMID 32814053]; H3-5 (IntAct) [PMID 32814053]; HNRNPL (BioGRID) [PMID 28611215]; IL16 (IntAct) [PMID 32814053]; INCA1 (IntAct) [PMID 32814053]; IQUB (IntAct) [PMID 32814053]; KLF15 (IntAct) [PMID 32814053]; KLF5 (IntAct) [PMID 32814053]; LAIR2 (BioGRID) [PMID 33961781]; LRRC61 (IntAct) [PMID 32814053]; MT2A (IntAct) [PMID 32814053]; PCMT1 (IntAct) [PMID 32814053]; PHC2 (IntAct) [PMID 32814053]; SERPINH1 (HPRD) [PMID 12145293].
COL26A1 interacts with SIAH1 (IntAct) [PMID 32814053]; SMARCD1 (IntAct) [PMID 32814053]; STAM2 (IntAct) [PMID 32814053]; STX11 (IntAct) [PMID 32814053]; TBP (IntAct/BioGRID/HPRD) [PMID 16713569]; TSC1 (IntAct) [PMID 32814053]; TTC23L (IntAct) [PMID 32814053]; TTC33 (IntAct) [PMID 32814053]; VWCE (IntAct/BioGRID) [PMID 28514442]; WDR83 (IntAct) [PMID 32814053]; ZHX3 (IntAct) [PMID 32814053]; ZNF488 (IntAct) [PMID 32814053].